# GO0003184 pulmonary valve morphogenesis

Organism: Rattus norvegicus
Source: miEAA, miRWalk GO mature

microRNAs (1):
rno-miR-34a-5p
